Organism: Homo sapiens
Source: Harmonizome dataset DisGeNET Gene-Disease Associations
Set type: disease
Association: gene-disease associations curated from genetic association studies
Measurement: genetic association by data aggregation from genome-wide association and other genetic association studies

Genes (226):
IL3 AQP1 HBG1 RAB2A SHMT2 HSPA4 EPO CALCR HBB HRAS DKC1 MAPK3 TBXAS1 RUNX1 NUDC GSTP1 NECTIN1 HBG2 CXCR4 KIT G6PD TGFBI JAK2 ATP6AP2 TFR2
HBD EPAS1 ELF4 TBXA2R LONP1 LPA RASA3 BCL2 CPOX HBA1 SRI MYC ABL1 HEXIM1 WRN ILF3 SLC25A18 CYLC1 PDGFB GFI1 PIAS3 IL5RA ZNF410 ZNF148 PIK3CA
PIK3CG BRS3 PIM1 NFE2 PRDX3 CSF2 KRT7 IL6 GATA1 SLC22A1 BMI1 CTNNB1 PRMT1 SLC4A1 PIK3CD HSP90AA1 POTEF CARM1 TNF E2F6 TRPA1 FLT4 GFI1B CR1 IL5
ANXA4 P2RY6 RPS6KB2 FLI1 CDKN1A HNRNPA1 MAPK1 GYPE PLAT GLB1 MAPK8 FUT8 SCLY ME2 MAFK BCR WT1 E2F4 STK38 ALAS2 TGM2 STAT5B GAB1 ITGA2B ERG
HBE1 LPAR2 PBX2 PDIK1L HEMGN RAB8A STAT3 NRAS CD19 UBASH3B HMOX2 CD24 BECN1 TAL1 FANCB HBQ1 PCNA SPIB ACKR3 BTK SPI1 RELA CASP3 UCKL1 MTUS1
POU2F1 JAK3 PRDX2 HBA2 NFE2L2 DNASE1 TNFRSF8 TGFB2 CNBP TFPI EDNRA KDM1A HBZ SIX1 STAT1 PF4 TGFB1 TH IDUA BAX FLII MTTP GP1BA ACTB CD44
PDCD5 ATG5 ID3 NME1 EGR1 S1PR4 COMMD3-BMI1 EPHB2 ATG7 HOXD3 NPTN INHBA PIK3CB IDH2 RARG COL11A2 CEBPA FDXR CYP2S1 ADRA1A IL11 LYL1 GPR42 ZFPM1 SMAD7
GYPB FECH ABCC1 PML SSTR4 PTGS2 EZH2 MEFV TIMP1 SPTAN1 ABCB6 TP53 SLC12A9 CD34 PTPMT1 ANXA6 ADRA2B CXCR6 CYLC2 WNK1 TPI1 ERVW-1 NOTCH1 GYPA THRA
HSPG2 PARP1 TBC1D9 ABCB1 DMD E2F1 HCAR3 MLF1 HSF2 GORASP1 RARA PRMT5 ALOX12 TFCP2 TFRC MINDY4 VEGFA AKR1B1 EPOR STAT5A CLDN10 PPARG SYT1 NONO SRGN
TFF3

Set: Adult Erythroleukemia
Link: https://www.disgenet.org/browser/0/1/0/C2347748
